Organism: Homo sapiens
Source: Harmonizome dataset GO Biological Process Annotations 2025
Set type: biological process
Association: gene-biological process associations from curated gene annotations
Measurement: association by literature curation

Genes (12):
- BRD2 (bromodomain containing 2)
- CTCF (CCCTC-binding factor)
- EID3 (EP300 interacting inhibitor of differentiation 3)
- NSMCE1 (NSE1 component of SMC5/6 complex)
- NSMCE2 (NSE2 SUMO ligase component of SMC5/6 complex)
- NSMCE3 (NSE3 component of SMC5/6 complex)
- NSMCE4A (NSE4A component of SMC5/6 complex)
- PCBP2 (poly(rC) binding protein 2)
- SLF1 (SMC5/6 complex localization factor 1)
- SLF2 (SMC5/6 complex localization factor 2)
- SMC5 (structural maintenance of chromosomes 5)
- SMC6 (structural maintenance of chromosomes 6)

Gene set: chromatin looping
Link: http://amigo.geneontology.org/amigo/term/GO:0140588
